Relations of Homo sapiens ESRRB in MSigDB transcription factor motif sets, through Pathway Commons

ESRRB has its expression controlled by AR; ESR1; ESRRA; GATA1; GATA6; JUN; LEF1; MEF2A; MEIS1; PCBP1; REPIN1; RORA.